Transcription factor: DBX2 (developing brain homeobox 2)
Species: Homo sapiens
Database: ChEA3, GTEx co-expression library
Content: the 300 genes whose expression follows the factor's most closely across GTEx samples

Co-expressed genes (300):
NPAS3, BAALC, FAM181B, OBI1-AS1, LIX1, GDF1, PEA15, C18orf32, SCD5, PHYHIPL, MT3, TUBB2B, ARHGEF26-AS1, MIR9-1HG, PTPRZ1, PLEKHB1, AHCYL1, CTNND2, PHACTR3, HEPACAM, CDH20, MIR9-2HG, ADCY8, WDFY3-AS2, GPM6B,
TTYH1, POU3F2, FAM107A, BCAN, POU3F3, GABRG1, ENOPH1, ADCYAP1R1, SLC25A18, GPRC5B, PCDH9, MTSS2, NTSR2, KCNJ10, AQP4, STOX1, ENHO, SLC39A12, SOX2, GAREM2, DTNA, NKAIN4, OLIG1, DCLK2, RFTN2,
TNR, LINC01114, MED29, MTURN, TSR2, KCNIP1, IL17D, MLC1, HMX1, PANTR1, FEZ1, NDRG2, YWHAE, GPR37L1, FAM168A, MRO, OLIG2, MMD2, LUZP2, LHFPL3, CSPG5, ACBD7, NTRK2, PAAF1, WASF3,
C12orf76, ADORA1, AIFM3, PTPRA, SLC18B1, PSD2, NRG3, PPP2CB, MEGF10, MDGA2, CDK2AP1, PPP2R2C, GPR143, B3GAT2, CLIP2, BDNF-AS, FGF1, GLUD1, FBXO2, SCG3, OMG, SFXN5, NLGN3, TSC22D4, LSAMP,
GRID1, GET1, DSCAM, HDDC2, KLHL32, DIPK1C, CADM2, ASPHD1, ASB3, PMP2, NR4A2, METRN, LINC02123, DPYSL2, SMOX, OLFM2, PHLPP1, TMEFF1, KBTBD11, CACNG7, PPP2R2B, ETNPPL, FAM171B, GMFB, B3GAT1,
GABARAPL2, FMN2, SLC1A3, ROM1, FAM219A, SCRG1, NORAD, SEPTIN7, CTNNA2, ACBD5, MAPK10, PAQR6, RAB11FIP4, ACSBG1, SLITRK2, TMEM229A, SEPTIN8, NDP, SLC6A1, ATP1B2, SLC6A11, PAQR8, NR2E1, LINC00237, COPS9,
SMIM29, LRRC4B, LYPD1, PCYT1B, ITPK1, NCAM2, GDF11, BAALC-AS2, SRI, NCAN, GFAP, PSMD10, GPC5, CST3, CABLES1, DLL3, ADGRB1, ARL6IP1, BCAS1, LRRC3B, ELOVL2, LINC01998, GOLGA7, DDAH1, HIPK2,
RAB41, DNER, ALDOC, CRB2, PALM, ARNT2, PTN, TCEAL7, USP46, LINC03122, TMA7, PRTFDC1, SHTN1, SAP18, AMER2, GRM3, LINC01102, TBCB, KIAA0930, LRP1B, SEPTIN4, CPE, ALDH5A1, LINC01532, RAP2A,
VXN, LLGL1, QKI, IGIP, GNAO1, CDIP1, AMZ1, ITM2C, GABRA2, ADCY2, KIF1A, FXYD7, ELFN2, MYH15, ALDH7A1, SRP9, HHIPL1, ASPNAT, HDHD2, PKP4, APC2, ENKUR, COX6A1, DEAF1, DLG2,
C1orf122, PON2, ASRGL1, LANCL2, BEX4, CNTN1, KIF6, TMEM132A, POLR3H, LOH12CR2, WWOX, SYT11, REL-DT, RASL10A, KIF5C, SERINC1, FAM169A, HSD11B1L, BTBD17, ASTN1, FAM120C, VSTM2B, NUDT3, TRIM2, GRIK4,
APLP1, CPNE6, ASIC1, ZCCHC17, SLCO1A2, TMEM151A, TULP4, ZDHHC22, NANOS3, BRINP2, LINC00499, SCOC, NIPA1, CEP15, SLC1A2, TP53INP2, SPOCK3, SALL3, RANBP3L, PLPPR1, MAGI2, VAC14-AS1, GCSH, WSB2, BRINP3,
SPX, SLC48A1, PPP5D1P, SOX8, SERP2, HCN2, MARCKSL1, MIR3682, CSAG1, ATP1A2, OPHN1, LINC00641, THRA, STON2, CSTPP1, CASKIN1, NGRN, LINC01574, GNA12, COL20A1, PITPNC1, NWD1, CRB1, SMIM45, C1QL1
